developmental and epileptic encephalopathy 41
Danio rerio, Alliance of Genome Resources disease annotations

A developmental and epileptic encephalopathy characterized by onset in the first days or weeks of life of seizures, severely impaired psychomotor development, and brain anomalies including delayed myelination, thin corpus callosum, and cerebral atrophy that has material basis in heterozygous mutation in the SLC1A2 gene on chromosome 11p13.

Identifier: DOID:0080442
Synonyms: DEE41; early infantile epileptic encephalopathy 41; EIEE41; SLC1A2-related condition
Parent terms: is a early infantile epileptic encephalopathy; is a autosomal dominant disease; is a developmental and epileptic encephalopathy
Evidence codes: IEA electronic annotation; TAS traceable author statement

Associated genes (3):
- slc1a2b (solute carrier family 1 member 2b): implicated, TAS (zh7) PMID:34716961 | implicated via orthology, IEA based on Eaat2 (Dme), SLC1A2 (Hsa)
- slc1a2a (solute carrier family 1 member 2a): implicated via orthology, IEA based on Eaat2 (Dme), SLC1A2 (Hsa)
- slc1a9 (solute carrier family 1 member 9): implicated via orthology, IEA based on Eaat2 (Dme)
